GO term: mating behavior
Species: Caenorhabditis elegans
Database: Gene Ontology annotations
Description: The behavioral interactions between organisms for the purpose of mating, or sexual reproduction resulting in the formation of zygotes.
Identifier: GO:0007617
Synonyms: mating behaviour
Parent terms: is a reproductive behavior
Child terms with annotated genes: copulation (1); male mating behavior (27)
Aspect: biological process
Evidence codes: IBA biological aspect of ancestor; IEA electronic annotation; IGI genetic interaction; IMP mutant phenotype

Genes annotated directly (11):
- pkd-2 (Polycystin-2): involved in, IGI with lov-1 PMID:11553327; IMP PMID:11553327
- lov-1 (Location of vulva defective 1): involved in, IMP PMID:10517638; IGI with pkd-2 PMID:11553327; IMP PMID:11553327; IMP PMID:15563610
- rcan-1 (Calcipressin-like protein): involved in, IEA
- unc-53 (Adapter protein unc-53;Calponin-homology (CH) domain-containing protein): involved in, IMP PMID:17246100
- unc-10 (Rab-3-interacting molecule unc-10): involved in, IMP PMID:11559854
- fox-1 (Sex determination protein fox-1): involved in, IMP PMID:9927456
- cat-2 (Biopterin-dependent aromatic amino acid hydroxylase family profile domain-containing protein;Tyrosine 3-monooxygenase): involved in, IBA
- rab-3 (Ras-related protein Rab-3): involved in, IMP PMID:9334382
- atp-2 (ATP synthase subunit beta, mitochondrial): involved in, IMP PMID:15563610
- unc-103 (Cyclic nucleotide-binding domain-containing protein;Potassium voltage-gated channel unc-103): involved in, IMP PMID:12684455
- bar-1 (Beta-catenin/armadillo-related protein 1): involved in, IMP PMID:11063687

Further genes annotated to more specific terms (23):
kin-10, ttll-5, bas-1, pdf-1, cwp-5, tax-6, dop-2, pdfr-1, ttll-11, lev-11, nphp-1, kin-3, nphp-4, egl-46, itr-1, egl-44, sek-1, daf-12, stam-1, unc-7, aex-1, ttll-4, dop-3
